# calcium ion homeostasis (GO:0055074)

Organism: Caenorhabditis elegans
Source: WormEnrichr library GO Biological Process AutoRIF Predicted zscore
Set type: genes predicted for the term from their co-expression with genes already linked to it

Genes (200):
ifd-1, unc-79, klp-4, kcc-1, smp-2, dig-1, plc-1, ncx-2, lin-2, F13D2.1, tep-1, trak-1, math-26, mup-4, cpz-2, vha-6, egl-19, F55H12.3, T21C9.6, pgp-12, him-4, pod-2, ncs-2, H03A11.2, rig-6,
drh-2, unc-116, ifb-2, dec-7, pat-2, let-805, unc-14, T04F3.1, ifo-1, rskn-2, lfe-2, gbb-2, slo-2, unc-22, catp-7, mec-1, Y16B4A.2, csq-1, cdh-1, F07A11.4, M04C3.1, pde-6, emb-9, slo-1, unc-82,
hir-1, T19D12.6, pitp-1, itx-1, fig-1, gei-1, abt-2, adt-2, ncr-1, spin-1, T23F2.2, npr-28, Y54F10AM.8, scav-1, haf-4, bli-3, fshr-1, xdh-1, eat-6, Y47G6A.5, K02F3.2, T12D8.9, pcp-1, nep-22, hrg-11.3,
bar-1, cest-26, nrx-1, nep-17, F09B12.3, gon-1, rbf-1, vab-10, tpa-1, K05F1.6, ncx-1, dpf-1, pcp-3, cccp-1, irg-7, ace-2, lev-10, unc-53, twk-8, egl-10, tyr-6, egl-15, unc-68, sma-9, ctsa-2,
pde-4, tub-2, acy-3, nhx-8, gcy-12, pgp-11, srap-1, ptr-21, haf-9, itr-1, F54D1.6, mct-4, unc-80, kola-2, T16G12.1, dnbp-1, tmc-1, ceh-18, esyt-2, kin-2, nhl-1, kcc-2, unc-89, dapk-1, pgp-3,
saeg-1, srlf-32, abts-3, AC3.5, unc-36, dlk-1, nrfl-1, lim-9, inx-16, pld-1, fard-1, C44H9.5, pxn-1, cca-1, lrp-1, tat-2, gcy-28, tmem-24, mlk-1, gap-1, ipla-7, lin-14, mpz-1, egl-8, H11E01.3,
klf-1, fut-8, nep-2, R09H10.5, mrp-1, kin-29, camt-1, tax-6, T28C6.7, hif-1, ampd-1, lfi-1, B0303.11, F21C10.7, fbl-1, wdfy-3, F32B5.7, C26D10.6, tps-1, R07E3.1, dgk-5, pes-7, par-1, gtl-1, C34F6.10,
Y102A11A.3, exc-5, epg-5, kin-1, math-4, eps-8, ketn-1, rbc-1, unc-104, mans-2, kola-5, F28C1.3, dct-6, mgl-2, wdr-62, unc-13, cpna-2, rpm-1, ifb-1, cpna-1, mca-3, dhcr-24, sma-10, tom-1, vab-19
